Organism: Homo sapiens
Source: Human Protein Atlas (part 1 of 2)

Genes (1202):
- GASK1A: (cell type enhanced, 26.4 nCPM)
- SCN8A: (cell type enhanced, 152.4 nCPM)
- LPAR4: (cell type enhanced, 19.3 nCPM)
- CTH: (cell type enhanced, 71.1 nCPM)
- MRAP2: (cell type enhanced, 41.5 nCPM)
- MIEF2: (cell type enhanced, 3.7 nCPM)
- CRLS1: (cell type enhanced, 36.9 nCPM)
- SLC25A51: (group enriched, 25.2 nCPM)
- ZDHHC21: (cell type enhanced, 366.2 nCPM)
- ZNF497: (cell type enhanced, 4.4 nCPM)
- TSPAN11: (cell type enhanced, 124.3 nCPM)
- PSMA2: (cell type enhanced, 7.4 nCPM)
- GRM3: (group enriched, 1329.2 nCPM)
- MRPL38: (cell type enhanced, 24.7 nCPM)
- RNF5: (cell type enhanced, 8.4 nCPM)
- PPM1B: (cell type enhanced, 258.3 nCPM)
- DIPK2A: (cell type enhanced, 263.2 nCPM)
- AHCYL1 (adenosylhomocysteinase like 1): (cell type enhanced, 560.5 nCPM)
- NOVA1: (cell type enhanced, 684.6 nCPM)
- PCDH17: (cell type enhanced, 129.5 nCPM)
- NBPF19: (cell type enhanced, 28.8 nCPM)
- ZHX3: (cell type enhanced, 769.4 nCPM)
- GABRD: (cell type enhanced, 13.5 nCPM)
- SYS1: (cell type enhanced, 10.3 nCPM)
- GRIN2C: (cell type enhanced, 57.7 nCPM)
- NCAM1: (cell type enhanced, 1167.3 nCPM)
- ZIC3: (cell type enhanced, 23.8 nCPM)
- RRN3: (cell type enhanced, 21.0 nCPM)
- STX16 (syntaxin 16): (group enriched, 47.4 nCPM)
- METRN: (cell type enhanced, 317.8 nCPM)
- FGF11: (cell type enhanced, 8.5 nCPM)
- CACFD1: (cell type enhanced, 5.9 nCPM)
- SLITRK2: (cell type enhanced, 88.1 nCPM)
- TOX: (cell type enhanced, 463.0 nCPM)
- UBE2V1: (cell type enhanced, 51.2 nCPM)
- TEN1: (cell type enhanced, 3.0 nCPM)
- FAM181B: (cell type enhanced, 322.7 nCPM)
- RASSF4: (cell type enhanced, 303.0 nCPM)
- TTLL3: (cell type enhanced, 55.4 nCPM)
- DNER: (cell type enhanced, 238.8 nCPM)
- BRME1: (cell type enhanced, 3.9 nCPM)
- SPON1: (cell type enhanced, 219.4 nCPM)
- AS3MT: (cell type enhanced, 6.8 nCPM)
- GRIK4: (cell type enhanced, 398.1 nCPM)
- SCRIB: (cell type enhanced, 16.6 nCPM)
- ZNF345: (cell type enhanced, 48.7 nCPM)
- SPATA13: (cell type enhanced, 192.7 nCPM)
- ZSWIM5: (cell type enhanced, 322.7 nCPM)
- MYH15: (cell type enhanced, 38.1 nCPM)
- AKAP7: (cell type enhanced, 320.3 nCPM)
- BABAM1: (cell type enhanced, 20.0 nCPM)
- BRINP3: (cell type enhanced, 506.4 nCPM)
- EDNRB (endothelin receptor type B): (cell type enhanced, 185.5 nCPM)
- PHLPP1: (cell type enhanced, 894.5 nCPM)
- AMT: (cell type enhanced, 15.8 nCPM)
- KCTD15 (potassium channel tetramerization domain containing 15): (cell type enhanced, 38.7 nCPM)
- ADGRB2 (adhesion G protein-coupled receptor B2): (cell type enhanced, 12.4 nCPM)
- KLHDC8A (kelch domain containing 8A): (cell type enhanced, 118.0 nCPM)
- AKT3: (cell type enhanced, 1045.5 nCPM)
- CARMIL3: (group enriched, 4.7 nCPM)
- APC2: (cell type enhanced, 105.1 nCPM)
- UNC5C: (cell type enhanced, 445.7 nCPM)
- ECM2 (extracellular matrix protein 2): (cell type enhanced, 110.7 nCPM)
- SLC25A26: (cell type enhanced, 58.1 nCPM)
- TIMM22: (cell type enhanced, 10.7 nCPM)
- GPM6B: (cell type enhanced, 1587.6 nCPM)
- SLC25A18: (group enriched, 99.3 nCPM)
- IL17D: (cell type enhanced, 139.0 nCPM)
- GTF2IRD2: (cell type enhanced, 18.8 nCPM)
- HIGD1C: (cell type enhanced, 6.1 nCPM)
- ADGRB1: (cell type enhanced, 100.8 nCPM)
- NFKBIL1: (cell type enhanced, 16.2 nCPM)
- PCDHGA2: (cell type enhanced, 1.5 nCPM)
- TMEM145: (cell type enhanced, 26.9 nCPM)
- ZNF280D: (cell type enhanced, 307.7 nCPM)
- PSD3: (cell type enhanced, 1487.7 nCPM)
- C14orf132: (cell type enhanced, 65.2 nCPM)
- LRCH2: (cell type enhanced, 45.8 nCPM)
- MISO1: (cell type enhanced, 27.2 nCPM)
- CCDC163 (CCDC163 homolog): (cell type enhanced, 9.5 nCPM)
- TUBB: (cell type enhanced, 30.8 nCPM)
- MAP2: (cell type enhanced, 601.1 nCPM)
- BCKDHA: (cell type enhanced, 10.9 nCPM)
- ADORA2B: (cell type enhanced, 41.6 nCPM)
- MAPK10: (cell type enhanced, 1620.1 nCPM)
- AARSD1: (group enriched, 18.1 nCPM)
- LGI1: (cell type enhanced, 95.7 nCPM)
- SAPCD1: (cell type enhanced, 3.1 nCPM)
- BCAT2: (cell type enhanced, 331.2 nCPM)
- ZNF35: (cell type enhanced, 12.8 nCPM)
- CDH20: (cell type enhanced, 2109.9 nCPM)
- CHRNB1: (cell type enhanced, 7.5 nCPM)
- SHISA6: (cell type enhanced, 268.3 nCPM)
- RTEL1: (cell type enhanced, 7.8 nCPM)
- FAM135B: (cell type enhanced, 163.3 nCPM)
- HEY2: (cell type enhanced, 54.8 nCPM)
- PHYHIPL: (cell type enhanced, 804.8 nCPM)
- SAP25: (cell type enhanced, 9.0 nCPM)
- ADAMTS13: (cell type enhanced, 12.0 nCPM)
- RGPD5: (group enriched, 3.5 nCPM)
- KCNJ16: (cell type enhanced, 197.9 nCPM)
- SRD5A3: (cell type enhanced, 5.2 nCPM)
- OR2H2: (cell type enhanced, 6.7 nCPM)
- CNTNAP3B: (cell type enhanced, 260.8 nCPM)
- ETV1: (cell type enhanced, 106.6 nCPM)
- INPP5F: (cell type enhanced, 516.9 nCPM)
- PRODH: (group enriched, 10.4 nCPM)
- HILPDA: (cell type enhanced, 8.7 nCPM)
- DCAF7: (cell type enhanced, 56.1 nCPM)
- NOS1AP: (cell type enhanced, 778.7 nCPM)
- LDLRAD3: (cell type enhanced, 478.7 nCPM)
- PRCP: (cell type enhanced, 243.7 nCPM)
- TRIM2: (cell type enhanced, 274.5 nCPM)
- HNRNPL: (cell type enhanced, 64.1 nCPM)
- TRIL: (cell type enhanced, 62.0 nCPM)
- DPYSL5: (cell type enhanced, 139.6 nCPM)
- NTM: (cell type enhanced, 2846.0 nCPM)
- GALNT13: (cell type enhanced, 1857.6 nCPM)
- INSYN2B: (cell type enhanced, 48.0 nCPM)
- HAGHL: (cell type enhanced, 61.3 nCPM)
- DUSP16: (cell type enhanced, 74.3 nCPM)
- PRTFDC1: (cell type enhanced, 134.3 nCPM)
- CHDH: (cell type enhanced, 64.1 nCPM)
- IRAG1: (cell type enhanced, 37.7 nCPM)
- PIP4K2B: (cell type enhanced, 29.4 nCPM)
- SULT1C4: (cell type enhanced, 27.6 nCPM)
- NDP: (cell type enhanced, 13.0 nCPM)
- TMEM265: (group enriched, 7.5 nCPM)
- ARHGEF4: (cell type enhanced, 205.4 nCPM)
- HMGCLL1: (cell type enhanced, 169.0 nCPM)
- MOB3B: (cell type enhanced, 323.9 nCPM)
- KLHL32: (cell type enhanced, 408.2 nCPM)
- MED17: (cell type enhanced, 28.8 nCPM)
- IQCJ: (cell type enhanced, 17.3 nCPM)
- CDC42EP4: (cell type enhanced, 303.6 nCPM)
- SLC1A3: (cell type enhanced, 5598.1 nCPM)
- OLFM2: (cell type enhanced, 137.0 nCPM)
- CACNG8: (cell type enhanced, 43.5 nCPM)
- ACBD7: (cell type enhanced, 34.7 nCPM)
- ESRRG: (cell type enhanced, 2711.2 nCPM)
- TINF2: (cell type enhanced, 8.7 nCPM)
- GTF2A1L: (cell type enriched, 238.4 nCPM)
- PBX2: (cell type enhanced, 23.0 nCPM)
- GSTT2B: (cell type enhanced, 2.0 nCPM)
- DEPDC5: (group enriched, 30.1 nCPM)
- RING1: (cell type enhanced, 50.1 nCPM)
- ASPNAT: (cell type enhanced, 47.2 nCPM)
- CMTR2: (cell type enhanced, 25.9 nCPM)
- ABCF2: (group enriched, 8.3 nCPM)
- PDZRN4: (cell type enhanced, 615.3 nCPM)
- KIAA1958: (cell type enhanced, 373.9 nCPM)
- DLG5: (cell type enhanced, 63.1 nCPM)
- ZCCHC18: (cell type enhanced, 5.4 nCPM)
- DDX47: (cell type enhanced, 11.7 nCPM)
- NRG3: (cell type enhanced, 2901.0 nCPM)
- GPR19 (G protein-coupled receptor 19): (cell type enhanced, 14.4 nCPM)
- INO80B (INO80 complex subunit B): (cell type enhanced, 5.2 nCPM)
- MEIKIN: (group enriched, 196.8 nCPM)
- ZNHIT3: (cell type enhanced, 15.6 nCPM)
- ZMYM6: (cell type enhanced, 43.6 nCPM)
- KAT2B: (cell type enhanced, 451.1 nCPM)
- FPGT: (cell type enhanced, 68.2 nCPM)
- PTPRZ1: (cell type enhanced, 1581.8 nCPM)
- ST6GAL2: (cell type enhanced, 76.5 nCPM)
- LAMA2 (laminin subunit alpha 2): (cell type enhanced, 2924.4 nCPM)
- SLC38A1: (cell type enhanced, 861.4 nCPM)
- PDCD6: (cell type enhanced, 41.5 nCPM)
- TMX2: (group enriched, 43.3 nCPM)
- SERPINI1: (cell type enhanced, 78.5 nCPM)
- DYRK1B: (cell type enhanced, 6.8 nCPM)
- PRORP: (group enriched, 50.3 nCPM)
- DDX39B: (group enriched, 82.2 nCPM)
- ENHO: (cell type enhanced, 122.2 nCPM)
- ENSG00000285953: (cell type enhanced, 9.7 nCPM)
- BCKDHB: (cell type enhanced, 486.7 nCPM)
- RUNX1T1: (cell type enhanced, 370.7 nCPM)
- SEMA6A (semaphorin 6A): (cell type enhanced, 250.5 nCPM)
- PON2: (cell type enhanced, 476.2 nCPM)
- GPC6 (glypican 6): (cell type enhanced, 1539.7 nCPM)
- DCP1B: (cell type enhanced, 98.6 nCPM)
- PLCG1: (cell type enhanced, 87.7 nCPM)
- ZNF559: (group enriched, 65.4 nCPM)
- COL11A2: (cell type enhanced, 4.7 nCPM)
- HOGA1 (4-hydroxy-2-oxoglutarate aldolase 1): (cell type enhanced, 37.1 nCPM)
- SERPINE2: (cell type enhanced, 462.2 nCPM)
- ECE2: (cell type enhanced, 19.9 nCPM)
- ZNF502: (cell type enhanced, 7.9 nCPM)
- LGR4: (cell type enhanced, 588.2 nCPM)
- RNF229: (cell type enhanced, 5.3 nCPM)
- DECR2 (2,4-dienoyl-CoA reductase 2): (cell type enhanced, 6.3 nCPM)
- ZNF536: (cell type enhanced, 424.0 nCPM)
- TCP10L (t-complex 10 like): (cell type enhanced, 88.1 nCPM)
- ANKHD1 (ankyrin repeat and KH domain containing 1): (group enriched, 164.2 nCPM)
- PLSCR4: (cell type enhanced, 306.1 nCPM)
- ADIPOR2: (cell type enhanced, 142.2 nCPM)
- PCDHGB4: (cell type enhanced, 9.2 nCPM)
- GREB1L: (cell type enhanced, 524.0 nCPM)
- MRPS18B: (cell type enhanced, 14.3 nCPM)
- SOX2: (cell type enhanced, 1.6 nCPM)
- AASS: (cell type enhanced, 251.3 nCPM)
- PCDHA1: (cell type enhanced, 2.2 nCPM)
- COL8A1: (cell type enhanced, 312.2 nCPM)
- CASKIN1: (cell type enhanced, 46.2 nCPM)
- PYCR3: (cell type enhanced, 3.1 nCPM)
- BOLA2B: (cell type enhanced, 3.9 nCPM)
- ZNF177: (cell type enhanced, 18.1 nCPM)
- SIRPA: (cell type enhanced, 113.4 nCPM)
- B4GALNT4: (cell type enhanced, 55.9 nCPM)
- LHFPL6: (cell type enhanced, 563.8 nCPM)
- TBC1D9B: (cell type enhanced, 25.7 nCPM)
- LRCH1: (cell type enhanced, 507.7 nCPM)
- SPOCK2: (cell type enhanced, 190.6 nCPM)
- EFR3B: (cell type enhanced, 92.7 nCPM)
- MEMO1: (group enriched, 144.3 nCPM)
- SLC18B1: (cell type enhanced, 166.9 nCPM)
- DCBLD2: (cell type enhanced, 222.0 nCPM)
- CDK5RAP3: (cell type enhanced, 65.0 nCPM)
- CPZ: (cell type enhanced, 1.0 nCPM)
- CORO7: (cell type enhanced, 9.0 nCPM)
- DUSP14 (dual specificity phosphatase 14): (cell type enhanced, 5.1 nCPM)
- STK32A: (cell type enhanced, 844.6 nCPM)
- PRSS51: (cell type enhanced, 13.8 nCPM)
- MN1: (cell type enhanced, 57.3 nCPM)
- CC2D1A: (cell type enhanced, 35.9 nCPM)
- DPY19L3: (cell type enhanced, 250.7 nCPM)
- NFIA: (cell type enhanced, 1757.6 nCPM)
- KREMEN1: (cell type enhanced, 152.0 nCPM)
- AGAP5: (cell type enhanced, 12.2 nCPM)
- RBFOX2 (RNA binding fox-1 homolog 2): (cell type enhanced, 319.4 nCPM)
- TRIM69: (cell type enhanced, 15.8 nCPM)
- NTNG2: (cell type enhanced, 113.2 nCPM)
- SLC15A5 (solute carrier family 15 member 5): (cell type enhanced, 10.7 nCPM)
- TIMP4: (cell type enhanced, 99.6 nCPM)
- ATF7: (cell type enhanced, 147.0 nCPM)
- SLX1A: (cell type enhanced, 4.7 nCPM)
- FAT3: (cell type enhanced, 1132.1 nCPM)
- LRMDA: (cell type enhanced, 2005.5 nCPM)
- ZFTRAF1: (cell type enhanced, 59.9 nCPM)
- MAPK4: (cell type enhanced, 489.0 nCPM)
- FREM2: (cell type enhanced, 132.3 nCPM)
- SGIP1: (cell type enhanced, 581.5 nCPM)
- GRIA1: (cell type enriched, 3894.3 nCPM)
- REELD1: (cell type enhanced, 5.0 nCPM)
- NLGN1: (cell type enhanced, 2031.3 nCPM)
- FAM86B1: (cell type enhanced, 1.9 nCPM)
- ZNF546: (cell type enhanced, 23.0 nCPM)
- TNFSF13: (cell type enhanced, 7.9 nCPM)
- C1GALT1C1: (cell type enhanced, 8.0 nCPM)
- SPRED1 (sprouty related EVH1 domain containing 1): (cell type enhanced, 335.7 nCPM)
- CRB1: (cell type enhanced, 440.4 nCPM)
- MATN2: (cell type enhanced, 217.5 nCPM)
- ZNF223: (group enriched, 8.1 nCPM)
- BLM: (cell type enhanced, 259.0 nCPM)
- HSPA1A: (cell type enhanced, 176.6 nCPM)
- ZNF704 (zinc finger protein 704): (cell type enhanced, 428.2 nCPM)
- GTF2H1: (cell type enhanced, 39.6 nCPM)
- CLYBL: (cell type enhanced, 257.0 nCPM)
- PPT2: (cell type enhanced, 6.9 nCPM)
- KANSL1: (cell type enhanced, 542.1 nCPM)
- AGAP6: (cell type enhanced, 15.5 nCPM)
- ANGPT1: (cell type enhanced, 326.9 nCPM)
- ACOT4: (cell type enhanced, 1.2 nCPM)
- TRIM39: (group enriched, 6.6 nCPM)
- CPNE2: (cell type enhanced, 95.1 nCPM)
- ZNF568: (cell type enhanced, 46.6 nCPM)
- TBCEL: (cell type enhanced, 30.7 nCPM)
- DLC1: (cell type enhanced, 762.0 nCPM)
- NALCN (sodium leak channel, non-selective): (cell type enhanced, 241.6 nCPM)
- PLPP3: (cell type enhanced, 304.5 nCPM)
- LCNL1 (lipocalin like 1): (cell type enhanced, 53.5 nCPM)
- PDE4B: (cell type enhanced, 1175.3 nCPM)
- UBE2W: (cell type enhanced, 93.2 nCPM)
- SRCAP: (cell type enhanced, 14.9 nCPM)
- PRRT1: (cell type enhanced, 5.5 nCPM)
- DGKE: (cell type enhanced, 97.9 nCPM)
- AMER2: (group enriched, 344.0 nCPM)
- PCDHGA10: (group enriched, 39.3 nCPM)
- XYLT1: (group enriched, 2103.6 nCPM)
- ISY1: (cell type enhanced, 11.5 nCPM)
- ABHD16A: (group enriched, 16.0 nCPM)
- HEPACAM: (cell type enhanced, 267.7 nCPM)
- RFTN1: (cell type enhanced, 176.7 nCPM)
- WDR83OS: (cell type enhanced, 3.5 nCPM)
- PCDHGA6: (cell type enhanced, 10.6 nCPM)
- NOL4 (nucleolar protein 4): (cell type enhanced, 210.9 nCPM)
- NPAS3: (cell type enhanced, 7383.8 nCPM)
- KLC1: (cell type enhanced, 220.0 nCPM)
- FAM107A: (cell type enhanced, 209.0 nCPM)
- SAMD4A: (cell type enhanced, 1013.8 nCPM)
- VPS53 (VPS53 subunit of GARP complex): (cell type enhanced, 108.0 nCPM)
- TUT1: (cell type enhanced, 5.2 nCPM)
- ZNF532: (cell type enhanced, 381.4 nCPM)
- EMID1: (cell type enhanced, 73.8 nCPM)
- WHR1: (cell type enhanced, 11.6 nCPM)
- SCRG1: (cell type enhanced, 50.2 nCPM)
- GFRAL: (cell type enhanced, 4.8 nCPM)
- CHRDL1: (cell type enhanced, 54.2 nCPM)
- GOLGA8M: (cell type enhanced, 8.6 nCPM)
- PDE4C: (cell type enhanced, 1.2 nCPM)
- SEMA6D: (cell type enhanced, 1265.4 nCPM)
- MTCL3: (group enriched, 36.3 nCPM)
- GDAP1: (cell type enhanced, 306.0 nCPM)
- RWDD3: (cell type enhanced, 39.7 nCPM)
- VPS11: (cell type enhanced, 9.4 nCPM)
- NDRG2: (cell type enhanced, 797.1 nCPM)
- RFX4: (cell type enhanced, 388.1 nCPM)
- VSTM2L: (cell type enhanced, 43.8 nCPM)
- PCDHGB2: (cell type enhanced, 1.1 nCPM)
- LENG9: (cell type enhanced, 6.7 nCPM)
- SPOUT1: (cell type enhanced, 25.9 nCPM)
- DUS4L: (cell type enhanced, 7.3 nCPM)
- NCAM2 (neural cell adhesion molecule 2): (cell type enhanced, 2749.5 nCPM)
- TMED7: (group enriched, 23.4 nCPM)
- RUBCNL: (cell type enhanced, 146.0 nCPM)
- GABRB1: (cell type enhanced, 2573.4 nCPM)
- ANK2: (cell type enhanced, 6456.2 nCPM)
- MRNIP: (cell type enhanced, 33.6 nCPM)
- TTYH3: (cell type enhanced, 73.6 nCPM)
- CPE (carboxypeptidase E): (cell type enhanced, 1119.3 nCPM)
- KCNS3: (cell type enhanced, 51.1 nCPM)
- PER3: (cell type enhanced, 354.9 nCPM)
- SMIM48 (small integral membrane protein 48): (cell type enhanced, 24.9 nCPM)
- ZNF30: (cell type enhanced, 27.2 nCPM)
- ARHGAP31: (cell type enhanced, 585.0 nCPM)
- MYG1: (cell type enhanced, 8.7 nCPM)
- CYP4F11: (cell type enhanced, 19.6 nCPM)
- ENSG00000285082: (cell type enhanced, 207.8 nCPM)
- POLR2J3-UPK3BL2: (cell type enhanced, 1.2 nCPM)
- LMO3: (cell type enhanced, 386.0 nCPM)
- GRID2: (cell type enriched, 16983.7 nCPM)
- RYR3: (cell type enhanced, 978.9 nCPM)
- NRCAM: (cell type enhanced, 1268.7 nCPM)
- PCSK5: (cell type enhanced, 701.0 nCPM)
- BCAR3 (BCAR3 adaptor protein, NSP family member): (cell type enhanced, 273.4 nCPM)
- SPOCK3 (SPARC (osteonectin), cwcv and kazal like domains proteoglycan 3): (cell type enhanced, 1252.1 nCPM)
- ATP6V0C: (cell type enhanced, 52.1 nCPM)
- APOLD1 (apolipoprotein L domain containing 1): (cell type enhanced, 117.8 nCPM)
- CAMK2G: (cell type enhanced, 356.5 nCPM)
- ENTREP3: (cell type enhanced, 11.3 nCPM)
- AGPAT5: (cell type enhanced, 64.2 nCPM)
- BORCS7: (cell type enhanced, 26.5 nCPM)
- JAM2: (cell type enhanced, 150.5 nCPM)
- CACNG4: (cell type enhanced, 88.6 nCPM)
- CARD18: (cell type enhanced, 96.0 nCPM)
- SPRY2: (cell type enhanced, 133.5 nCPM)
- WNT3: (cell type enhanced, 57.6 nCPM)
- SORBS1 (sorbin and SH3 domain containing 1): (cell type enhanced, 1572.2 nCPM)
- ZNF713: (cell type enhanced, 25.6 nCPM)
- VAT1L: (cell type enhanced, 677.3 nCPM)
- HIF3A (hypoxia inducible factor 3 subunit alpha): (cell type enhanced, 491.6 nCPM)
- TIMM23B: (cell type enhanced, 52.0 nCPM)
- ZBTB9: (cell type enhanced, 1.5 nCPM)
- NPEPL1: (cell type enhanced, 60.8 nCPM)
- HPCAL4: (cell type enhanced, 9.6 nCPM)
- TNFSF12: (cell type enhanced, 21.9 nCPM)
- ILDR2 (immunoglobulin like domain containing receptor 2): (cell type enhanced, 61.0 nCPM)
- KAT6B (lysine acetyltransferase 6B): (cell type enhanced, 187.5 nCPM)
- ZNF625: (group enriched, 14.7 nCPM)
- IL17RC: (cell type enhanced, 15.3 nCPM)
- SLC15A2 (solute carrier family 15 member 2): (cell type enhanced, 95.4 nCPM)
- FXYD7: (cell type enhanced, 19.7 nCPM)
- SPEGNB: (cell type enhanced, 9.9 nCPM)
- UNC13C: (cell type enhanced, 337.4 nCPM)
- LSM2: (cell type enhanced, 12.9 nCPM)
- ZC3H11A: (group enriched, 140.5 nCPM)
- RGL2: (cell type enhanced, 51.7 nCPM)
- LIX1: (cell type enhanced, 16.7 nCPM)
- MGAT5B (alpha-1,6-mannosylglycoprotein 6-beta-N-acetylglucosaminyltransferase B): (cell type enhanced, 56.3 nCPM)
- AGPAT1: (cell type enhanced, 12.4 nCPM)
- CLEC4A: (cell type enhanced, 4.0 nCPM)
- HLA-DOB: (cell type enhanced, 1.0 nCPM)
- NHSL1: (cell type enhanced, 1135.1 nCPM)
- UPP2: (cell type enhanced, 440.8 nCPM)
- SCHIP1: (cell type enhanced, 66.6 nCPM)
- CTIF (cap binding complex dependent translation initiation factor): (cell type enhanced, 149.8 nCPM)
- TMEM74: (group enriched, 64.2 nCPM)
- OMG: (cell type enhanced, 117.8 nCPM)
- SFXN5 (sideroflexin 5): (cell type enhanced, 824.4 nCPM)
- WSCD1: (cell type enhanced, 61.8 nCPM)
- IRX1: (cell type enhanced, 38.1 nCPM)
- SLC7A10 (solute carrier family 7 member 10): (group enriched, 28.6 nCPM)
- RPS6KA2 (ribosomal protein S6 kinase A2): (cell type enhanced, 1046.9 nCPM)
- RNF103: (cell type enhanced, 31.7 nCPM)
- PPFIA1: (cell type enhanced, 208.6 nCPM)
- DTNA: (cell type enhanced, 5155.1 nCPM)
- NUAK1: (cell type enhanced, 152.5 nCPM)
- TM9SF1: (group enriched, 16.1 nCPM)
- FKBPL: (cell type enhanced, 1.3 nCPM)
- DCHS1 (dachsous cadherin-related 1): (cell type enhanced, 32.0 nCPM)
- PILRB: (cell type enhanced, 31.5 nCPM)
- EXOSC4: (cell type enhanced, 3.8 nCPM)
- STARD13: (cell type enhanced, 826.7 nCPM)
- IFRD1: (cell type enhanced, 57.0 nCPM)
- GOSR2: (cell type enhanced, 34.2 nCPM)
- DDX51: (cell type enhanced, 8.8 nCPM)
- SENP3: (group enriched, 20.5 nCPM)
- ITIH4: (cell type enhanced, 10.3 nCPM)
- ZNF334: (cell type enhanced, 60.5 nCPM)
- PRELID3A: (cell type enhanced, 30.0 nCPM)
- PRRX1: (cell type enhanced, 285.9 nCPM)
- LLGL1: (cell type enhanced, 4.5 nCPM)
- RAB43: (cell type enhanced, 4.0 nCPM)
- SCARA3: (cell type enhanced, 123.1 nCPM)
- NRBP2: (cell type enhanced, 57.3 nCPM)
- DEMA1: (cell type enhanced, 16.5 nCPM)
- B3GALNT2: (cell type enhanced, 61.6 nCPM)
- CHD1L: (cell type enhanced, 71.1 nCPM)
- HSF1 (heat shock transcription factor 1): (cell type enhanced, 22.5 nCPM)
- PPP4R4: (group enriched, 57.3 nCPM)
- LSAMP (limbic system associated membrane protein): (cell type enhanced, 6744.8 nCPM)
- CECR2: (cell type enhanced, 245.5 nCPM)
- QKI: (cell type enhanced, 2279.1 nCPM)
- BKGD: (cell type enhanced, 47.3 nCPM)
- LRRC7: (cell type enhanced, 415.4 nCPM)
- ATG9A: (cell type enhanced, 12.6 nCPM)
- EFS: (cell type enhanced, 36.2 nCPM)
- ZNF211: (cell type enhanced, 29.6 nCPM)
- INSYN1: (cell type enhanced, 32.2 nCPM)
- SCAMP3: (cell type enhanced, 23.4 nCPM)
- C7orf25: (group enriched, 7.7 nCPM)
- FSHR: (cell type enhanced, 77.8 nCPM)
- RBSN: (cell type enhanced, 50.4 nCPM)
- KCNT2: (cell type enhanced, 582.7 nCPM)
- PAX6: (cell type enhanced, 114.0 nCPM)
- DACT3: (cell type enhanced, 27.1 nCPM)
- EGFL8: (cell type enhanced, 14.4 nCPM)
- ZMAT3: (cell type enhanced, 128.2 nCPM)
- DBX2 (developing brain homeobox 2): (group enriched, 5.5 nCPM)
- SLC13A5: (cell type enhanced, 29.1 nCPM)
- IL33: (cell type enhanced, 70.5 nCPM)
- ACSS1: (cell type enhanced, 243.6 nCPM)
- JMJD7: (cell type enhanced, 2.0 nCPM)
- RGS20: (group enriched, 478.7 nCPM)
- DEFB109B: (cell type enhanced, 1.9 nCPM)
- PCDHGB5: (cell type enhanced, 1.1 nCPM)
- CRIP3: (cell type enhanced, 5.9 nCPM)
- MOSMO: (cell type enhanced, 89.9 nCPM)
- SEPTIN4 (septin 4): (cell type enhanced, 936.7 nCPM)
- ABCD2 (ATP binding cassette subfamily D member 2): (cell type enhanced, 81.0 nCPM)
- HEPN1 (hepatocellular carcinoma, down-regulated 1): (cell type enhanced, 250.7 nCPM)
- CHKB: (cell type enhanced, 48.0 nCPM)
- CBS: (group enriched, 15.8 nCPM)
- TIGD5: (cell type enhanced, 3.9 nCPM)
- PCDHA4: (cell type enhanced, 5.6 nCPM)
- PLA2G4B: (group enriched, 13.3 nCPM)
- SMIM11 (small integral membrane protein 11): (cell type enhanced, 1.6 nCPM)
- SERPINI2: (cell type enhanced, 337.4 nCPM)
- ELAVL3: (group enriched, 46.1 nCPM)
- FNIP1: (group enriched, 220.0 nCPM)
- ZNF85: (cell type enhanced, 8.6 nCPM)
- TLCD4: (cell type enhanced, 70.0 nCPM)
- CNIH3: (cell type enhanced, 110.5 nCPM)
- DGAT1: (cell type enhanced, 14.3 nCPM)
- GOLGA8N: (cell type enhanced, 4.8 nCPM)
- PRKCA: (cell type enhanced, 1773.9 nCPM)
- MADCAM1: (cell type enhanced, 25.6 nCPM)
- SYNGAP1: (cell type enhanced, 36.1 nCPM)
- WDFY1: (cell type enhanced, 42.6 nCPM)
- TCAF1: (cell type enhanced, 44.4 nCPM)
- TENM1: (cell type enhanced, 259.8 nCPM)
- RFTN2: (cell type enhanced, 481.7 nCPM)
- CTTN: (cell type enhanced, 85.5 nCPM)
- PSD2: (group enriched, 123.6 nCPM)
- RBM14: (group enriched, 45.2 nCPM)
- TTYH1 (tweety family member 1): (cell type enhanced, 398.3 nCPM)
- TAP2: (cell type enhanced, 9.6 nCPM)
- TVP23C: (group enriched, 67.5 nCPM)
- CALN1: (cell type enhanced, 548.8 nCPM)
- CTNNA3 (catenin alpha 3): (group enriched, 2992.1 nCPM)
- RBM34: (cell type enhanced, 15.7 nCPM)
- STN1: (cell type enhanced, 14.6 nCPM)
- GALT: (cell type enhanced, 28.6 nCPM)
- TTYH2 (tweety family member 2): (cell type enhanced, 49.7 nCPM)
- SMIM10L1: (cell type enhanced, 11.6 nCPM)
- ZCCHC24: (cell type enhanced, 132.4 nCPM)
- NUPR1: (cell type enhanced, 46.5 nCPM)
- APCDD1: (cell type enhanced, 133.5 nCPM)
- RFLNA: (cell type enhanced, 191.8 nCPM)
- KRABD2: (cell type enhanced, 29.5 nCPM)
- ATF6B: (cell type enhanced, 36.8 nCPM)
- ARAP2: (cell type enhanced, 862.9 nCPM)
- PSRC1: (cell type enhanced, 29.6 nCPM)
- RGS6 (regulator of G protein signaling 6): (cell type enhanced, 683.7 nCPM)
- SYCP2: (cell type enhanced, 73.4 nCPM)
- FAM171B: (cell type enhanced, 233.9 nCPM)
- VMA12: (cell type enhanced, 16.5 nCPM)
- DNAAF4: (cell type enhanced, 48.0 nCPM)
- AIFM3: (cell type enhanced, 5.2 nCPM)
- LRRC4C: (cell type enhanced, 715.0 nCPM)
- LRIG1: (cell type enhanced, 324.0 nCPM)
- DGAT2L6: (cell type enhanced, 2.8 nCPM)
- NPIPA1: (cell type enhanced, 31.5 nCPM)
- ALKBH6: (cell type enhanced, 6.7 nCPM)
- ENSG00000251184: (cell type enhanced, 4.6 nCPM)
- PANK4: (cell type enhanced, 6.9 nCPM)
- ZC2HC1B: (cell type enhanced, 5.6 nCPM)
- PANX2 (pannexin 2): (cell type enhanced, 43.1 nCPM)
- PPP2R2B: (cell type enhanced, 4881.4 nCPM)
- SYNCRIP: (cell type enhanced, 42.8 nCPM)
- ZBTB22: (cell type enhanced, 5.4 nCPM)
- PLSCR3: (group enriched, 5.6 nCPM)
- IGSF11: (cell type enhanced, 243.7 nCPM)
- KCNJ10: (cell type enhanced, 88.1 nCPM)
- B3GALT4: (cell type enhanced, 6.5 nCPM)
- RNF31: (group enriched, 15.0 nCPM)
- BCHE: (cell type enhanced, 60.5 nCPM)
- BTBD7: (cell type enhanced, 278.6 nCPM)
- ATP10B: (cell type enhanced, 888.9 nCPM)
- ZKSCAN8P1: (cell type enhanced, 7.0 nCPM)
- SPNS1: (cell type enhanced, 15.7 nCPM)
- RNF187: (cell type enhanced, 16.2 nCPM)
- ZNF572: (cell type enhanced, 4.3 nCPM)
- CASP8AP2: (cell type enhanced, 40.6 nCPM)
- GAN: (cell type enhanced, 245.4 nCPM)
- DET1: (cell type enhanced, 13.2 nCPM)
- GABRG3: (cell type enhanced, 908.0 nCPM)
- COL22A1: (cell type enhanced, 230.1 nCPM)
- NEO1: (cell type enhanced, 368.6 nCPM)
- SCD5: (cell type enhanced, 1083.1 nCPM)
- TRPM3: (cell type enhanced, 5527.6 nCPM)
- ADAMTS18: (cell type enhanced, 58.7 nCPM)
- SPEG: (cell type enhanced, 45.5 nCPM)
- NEURL4: (cell type enhanced, 7.8 nCPM)
- C1QTNF3: (cell type enhanced, 39.6 nCPM)
- ENSG00000249240: (cell type enhanced, 69.5 nCPM)
- ZFP41 (ZFP41 zinc finger protein): (cell type enhanced, 6.0 nCPM)
- GPS2: (cell type enhanced, 41.6 nCPM)
- MCC: (cell type enhanced, 896.4 nCPM)
- ZNF311: (cell type enhanced, 5.5 nCPM)
- TNNI3K: (cell type enhanced, 85.1 nCPM)
- TNR: (cell type enhanced, 776.6 nCPM)
- PPAN: (group enriched, 5.2 nCPM)
- POU3F4: (cell type enhanced, 22.4 nCPM)
- FAM181A: (group enriched, 13.4 nCPM)
- TTLL4: (cell type enhanced, 64.8 nCPM)
- ST8SIA1: (cell type enhanced, 486.0 nCPM)
- PALM: (cell type enhanced, 64.4 nCPM)
- GPRASP3 (G protein-coupled receptor associated sorting protein family member 3): (cell type enhanced, 21.2 nCPM)
- CPT1B: (cell type enhanced, 6.8 nCPM)
- STRADA: (cell type enhanced, 82.0 nCPM)
- MARF1: (cell type enhanced, 38.7 nCPM)
- DGKG: (cell type enhanced, 1728.3 nCPM)
- TJP2: (cell type enhanced, 343.0 nCPM)
- DHRS1: (cell type enhanced, 16.0 nCPM)
- SLC2A6: (cell type enhanced, 3.9 nCPM)
- NAV2: (cell type enhanced, 837.6 nCPM)
- GPRC5B: (cell type enhanced, 309.0 nCPM)
- THNSL1: (cell type enhanced, 5.4 nCPM)
- ARL17B: (cell type enhanced, 121.3 nCPM)
- EXOSC3: (cell type enhanced, 37.6 nCPM)
- MRPS5: (cell type enhanced, 72.5 nCPM)
- ZFP2: (cell type enhanced, 30.4 nCPM)
- PHF1: (cell type enhanced, 31.7 nCPM)
- LRRTM4: (cell type enhanced, 2939.4 nCPM)
- RAB24: (cell type enhanced, 28.8 nCPM)
- GOLGA7B: (cell type enhanced, 80.6 nCPM)
- BBS1: (group enriched, 41.5 nCPM)
- APC: (cell type enhanced, 719.6 nCPM)
- OSTN: (cell type enhanced, 19.0 nCPM)
- ZNF100: (cell type enhanced, 43.8 nCPM)
- GABRA4 (gamma-aminobutyric acid type A receptor subunit alpha4): (cell type enhanced, 131.4 nCPM)
- ARHGEF10: (group enriched, 83.6 nCPM)
- ENSG00000285920: (group enriched, 5.6 nCPM)
- SNAP25: (cell type enhanced, 298.6 nCPM)
- HFM1: (cell type enhanced, 82.8 nCPM)
- PCSK6 (proprotein convertase subtilisin/kexin type 6): (cell type enhanced, 978.9 nCPM)
- POU3F2: (cell type enhanced, 61.1 nCPM)
- HYPK: (group enriched, 15.3 nCPM)
- ZNF773: (cell type enhanced, 7.7 nCPM)
- ZNF343: (cell type enhanced, 12.7 nCPM)
- RGMA: (cell type enhanced, 265.8 nCPM)
- COLEC12: (cell type enhanced, 544.4 nCPM)
- GRM5: (cell type enhanced, 929.7 nCPM)
- INO80D: (cell type enhanced, 82.7 nCPM)
- XNDC1N (XRCC1 N-terminal domain containing 1, N-terminal like): (cell type enhanced, 35.8 nCPM)
- NRN1L: (cell type enhanced, 3.0 nCPM)
- ADRA1A: (cell type enhanced, 432.3 nCPM)
- PABPN1: (cell type enhanced, 188.5 nCPM)
- QRICH1: (cell type enhanced, 36.6 nCPM)
- ASPRV1: (cell type enhanced, 1.8 nCPM)
- PMP2: (cell type enhanced, 38.7 nCPM)
- ZDHHC14 (zDHHC palmitoyltransferase 14): (cell type enhanced, 603.9 nCPM)
- SALL2: (cell type enhanced, 28.2 nCPM)
- TUBGCP5: (cell type enhanced, 31.7 nCPM)
- SNTA1: (cell type enhanced, 90.5 nCPM)
- RGL1 (ral guanine nucleotide dissociation stimulator like 1): (cell type enhanced, 280.4 nCPM)
- RNASEK (ribonuclease K): (cell type enhanced, 48.2 nCPM)
- AP3S2: (cell type enhanced, 57.4 nCPM)
- ZCWPW2: (cell type enhanced, 54.4 nCPM)
- MTMR9: (cell type enhanced, 49.1 nCPM)
- ALDOC: (group enriched, 87.7 nCPM)
- GTF2H2C: (cell type enhanced, 22.6 nCPM)
- ASNS: (cell type enhanced, 16.0 nCPM)
- SEPTIN8: (cell type enhanced, 118.6 nCPM)
- ZNF623: (cell type enhanced, 11.8 nCPM)
- ETV5 (ETS variant transcription factor 5): (cell type enhanced, 174.2 nCPM)
- ZNF285: (group enriched, 14.1 nCPM)
- PRTG: (cell type enhanced, 173.0 nCPM)
- PSMA6: (group enriched, 36.1 nCPM)
- PTPRM: (cell type enhanced, 1139.2 nCPM)
- PCDHA3 (protocadherin alpha 3): (cell type enhanced, 1.8 nCPM)
- BRSK2: (cell type enhanced, 24.7 nCPM)
- SNX15: (cell type enhanced, 17.6 nCPM)
- AC009403.2: (cell type enhanced, 4.0 nCPM)

Gene class: Elevated expression in Bergmann glia (cell type)
